Organism: Homo sapiens
Source: Harmonizome dataset GO Biological Process Annotations 2023
Set type: biological process
Association: gene-biological process associations from curated gene annotations
Measurement: association by literature curation

Genes (11):
DR1, KAT14, KAT2A, KAT2B, MBIP, SGF29, TADA2A, TADA3, WDR5, YEATS2, ZZZ3

Set: histone H3-K14 acetylation
The modification of histone H3 by the addition of an acetyl group to a lysine residue at position 14 of the histone. (Gene Ontology, GO_0044154)
Link: http://amigo.geneontology.org/amigo/term/GO_0044154
